Phrf1 (PHD and ring finger domains 1)
Mus musculus, TFLink, small- and large-scale evidence

Targets (2362):
Ap3m1, Wfdc21, Socs7, Ighv8-5, Tnni3, Slc13a5, Pde1a, Rap2a, Ssrp1, Clic1, Ccl25, Cox19, Tmcc2, Dna2, Art5, Nuak2, Ovgp1, Itprip, Plcb4, Il33, Cltc, Szrd1, Insig2, Miip, Nlrp9a,
Zcchc4, Dnase1, Mrtfa, Aqp12, 4930447C04Rik, Megf6, Sun1, Sobp, Pth1r, Defb39, Rras2, Vegfa, Secisbp2, Uba7, Uqcc5, Kdm5a, Smchd1, Stx8, Xpnpep3, Lrrc55, Rfx4, Ctss, Ccdc200, Slc19a1, Urm1,
Fkbp10, Gm10718, Cmya5, Tmem116, Map3k7cl, Spata13, Pemt, Arrdc3, Smc6, Esco2, Hipk1, Rhbdd2, Bscl2, Slc25a22, Plxnb2, Dhx58, Arhgef40, Col1a1, Ano5, Alox15, Tfeb, Isl1, Rab11a, Adamtsl1, Miga1,
Arfgap2, Xpa, Med1, L3mbtl2, Jam2, Prrx2, Adam19, Bsg, Tmem14c, Cenpu, Gpcpd1, Fam221a, Pan3, Scyl2, Epb41l4a, Cul9, Col24a1, Tcp11, Prkacb, Ndufb11, Efna5, Nkx1-1, Faiml, Cd244a, Xpc,
Atf2, Srp14, Brpf1, Tamm41, Snx17, Shroom3, Arih2, Rnf4, Ece2, Ank3, Klhl17, Ces1f, Rnft2, Rps2, Bfsp1, Adora1, Nps, 1700109H08Rik, Hspa5, Foxe1, Slc2a3, Ube4a, Mmp12, Lamc3, Slco4c1,
Rrp36, Mad2l2, Uvrag, Arpc5, Zmpste24, Ech1, Mrpl18, Ifna2, Rpl26, Dhx16, Dclk2, Gipc1, Lrrc46, Wfs1, Ndufa10, Pax5, Spata18, Creld1, Src, Zfp142, Gh, Fancl, Dnajb14, Rbm17, Arhgap24,
Kcnq4, Pigr, Cfh, Btn1a1, Mroh1, Tcf4, Aldob, Polr3c, Crlf1, St3gal3, Sbf2, Txndc5, Rasl10b, Orm3, Dnah7b, Aph1a, Wwc2, Tdrd9, Isca2, Ascl4, Iffo2, Pxdn, Hdhd5, Cryaa, Pomgnt1,
Ptprd, Itsn1, Adamts15, Gm17324, Mgat4b, Eif4g1, Grid2ip, Erp29, Lrp5, Parp16, Acta2, Stim2, Mllt10, Fam174b, Dok3, Ppp1r1a, Traf1, Hnrnpr, Ntn3, Rab11b, Trpm1, Gm29427, Tnfaip2, Lca5, Syt6,
Banp, Ins1, Ybx2, Arid4a, Vamp1, Ca4, Pcyt1a, Rnf19b, Irak1, Hsd17b11, Iqank1, Plekhh3, Mnt, Cux2, Meis2, Gnat1, Pycard, Rnf44, Gm17387, Adamts10, Rimklb, Tulp2, Camkk2, Tdpoz2, Trpv1,
Fuz, Lamtor4, Katnal2, Ipo11, Ighv7-3, Lsm3, Tulp1, Cep128, Rufy4, Arhgap29, Ankhd1, Septin4, Kazn, Foxe3, Gpr33, Kcnt1, Tbc1d2, Ampd2, Hhex, Tnik, Apbb1, Mycbp2, Slc39a5, Map2k4, Flt3l,
Trpv2, Nebl, Dnajc7, Orc4, Rad17, Ift46, Dgkq, Ralbp1, Afmid, Dmrta1, Nat9, Lrrc36, Snx29, Slc2a5, Zim1, Ptpn6, Klk7, Crtc1, Ywhah, Rbm33, Hook1, St6gal1, Rtel1, Gatd1, Sema4d,
Actl10, Ints1, Slc16a5, Batf2, Cds2, Safb2, Tex14, Nr2e1, Arf1, Gm10782, Afg3l1, Crmp1, Mark2, Bckdha, Bclaf1, Duxf4, Lgals9, Upp2, Eeig1, Grk6, Crybb3, Sh3pxd2b, Mtor, Sarm1, Hsp90b1,
Cdiptos, Ccdc57, Vps28, Wfdc9, Rgs6, Erln, Sephs1, Adat1, Rnpepl1, Tbc1d24, Bace2, Tnfrsf1a, AW551984, Socs6, Unkl, Nol4l, Agfg2, Sav1, Fth1, Slc45a4, Sergef, Ccdc40, Rpgrip1l, Flt1, Ttc41,
Endou, Gripap1, Pitpnb, Coq8a, Gclm, Slc6a12, Thap11, Lime1, Plcg1, Ublcp1, Rsrc2, Mycbpap, Cdca7, Rigi, Sult1b1, Serinc2, Pde7a, Trim2, Rcn1, Slc16a7, Nkx3-1, Sgcd, Cd37, Ighv1-67, Usp33,
Etl4, Rmnd5b, Adgrb2, Fcf1, Nat8l, St6galnac3, Ciao1, Ranbp9, Cul1, Slc25a42, Zfp616, Lrrc37, Shc2, Smim7, Dapk3, Gipc3, Smyd5, Acox3, Zfyve16, Atp5f1d, Cyp2j13, Rasa4, 4933424G06Rik, Bace1, Zfp263,
Anapc5, Stx6, Bnip5, Odad4, Rbm4b, Psmd2, Mbd3, Iqgap3, Tbc1d9b, Ccdc63, Cyp2d11, Cebpzos, Vps51, Lrrfip2, Ankrd13b, Ccdc12, Mep1a, Or13c7c, Col13a1, Tmem88, Zbtb47, Fubp1, Crygb, Tmem214, Wdr81,
Arfgap3, Becn1, Terf2, Tnfsf4, Gk5, Cfap97d1, Exosc10, Psmc5, Clstn3, Ncbp3, Med13, Lactb2, Wap, Zmym6, Atf1, Mybpc3, Ighv8-12, Cnr1, Ier3ip1, Siral2, Elf2, Cacna2d4, Senp1, S100a3, Dut,
Stx2, Cdk5rap3, Zfp345, Wnt10a, Defb23, Adora3, Bax, Cct5, Fasn, Myo10, Gas2l3, Lrit3, Morn4, Slc29a1, Nucb1, Vars2, Wfdc16, Anks1, Prrc2c, Pwp1, Psma5, Mcm2, Alkbh6, Gadl1, Dock7,
Klc1, Ankrd44, Taf6, Sebox, Plekhb2, 2310009B15Rik, 2510039O18Rik, Kat14, Tm4sf19, Clhc1, Nkain4, Fiz1, Usp44, Ascc3, Gm10722, Bnip2, Brpf3, Smtnl2, Plekhg5, Ints2, Sec61a1, Gm37388, Brd8, Gm6793, Rtca,
Heatr9, Kcna3, Phlda3, Mcm3ap, Ssbp3, Pla2g2d, 4933427D14Rik, Tmem127, Nup58, Lhfpl3, Mrpl53, Nfil3, Atp8a1, Npepps, Srek1ip1, Ak6, Itih3, Mep1b, Spock1, Thoc6, Tcl1b5, Oaz3, Gpc1, Rgma, Cars1,
Svil, Cracd, Tekt1, Rgsl1, Cisd3, Rab27b, C5ar2, Ccdc186, Pdcd5, Osgep, Tspan18, Hspb8, Chst15, Lca5l, Slc25a51, Grik2, Fcho1, Ap1ar, Cass4, Faf2, Commd7, Patz1, Chmp1a, 4933406P04Rik, Lrriq4,
Lysmd1, Luzp1, Ctc1, Fbrsl1, Or1j20, Zfp248, Ncf2, Dntt, Kcne2, Ms4a5, Ciao2b, Trp53rka, Smarcd2, Sugp2, Cd320, Gnpda1, Cnksr1, Nphp3, Ldlrap1, Ucp2, Cd300lb, Pitx2, Cmtr1, Fam181a, Tecpr1,
Ankk1, Tgfbi, Usp19, Itln1, Mdm4, Pakap, Tcea2, Agpat3, Cecr2, Acads, Prkn, Rrbp1, Atp2c1, Adam15, Col6a1, Tle5, Ube2l3, Tbl3, Mob1a, Slc35e2, Gda, Ntn1, Pfn3, Tet2, Inpp4a,
Cfd, R3hdm1, Insc, Gm21976, Ccnd2, Bmal2, Ssbp2, Mt4, Lrrc24, Spp1, Ppp1r3g, Adar, Ipo9, Hnrnpu, Cyb5rl, Lce3e, Snx32, Pmm2, Flot1, Cep131, Hnrnpa2b1, Dap3, Mettl23, Lypla1, Plagl2,
Narf, Plekha7, Rpl11, Ctdspl, Mdm2, Hpca, Dnajc11, Pak1ip1, Rnf144b, Nlrp4b, Arpp19, Cwf19l1, Cyp4f40, Sdha, Rps6kc1, Arhgap27, Lgals4, S1pr3, Esp23, Apobec4, Sag, Ecpas, Klk11, Actr3, Scgb2a2,
Kif1b, Ablim1, Ephb6, Kbtbd11, Oxsr1, Pptc7, Asxl1, Fhip1a, Ykt6, Birc6, Elf5, Fancc, Rnasek, Mapk11, Ap1g2, Gm20379, Ranbp17, Carmil1, Fasl, Slc38a3, Rufy3, Atosa, Cep57l1, Pbdc1, Obsl1,
Kpna7, Drc8, Bhlhe41, Serpina1f, Mdga1, Rab11fip3, Serinc4, Acsm3, Tcirg1, Sf3a2, Rhoa, Proser2, Epha8, Fgf4, Ubxn6, Arhgef2, Cndp2, Rorc, Gsdma2, Pde4c, Bbs5, Scrn2, Blcap, Stac, Gnrh1,
Slc16a3, Hmox1, Dgat1, Slc25a40, Jmjd6, Tmem255b, Eif2ak4, Tjap1, Map2k2, Micall2, Baz1b, Spata25, Cntnap1, Arhgap22, Tead2, Zbtb49, Etnk1, Dnmt3b, Ndufb10, Galnt15, 4930404H24Rik, Exosc8, Fnbp1, Pfkfb3, Ablim2,
Tubb6, Spsb1, Lbr, Rarg, 3110070M22Rik, Tubgcp4, Gm10401, Vopp1, Rasal3, Nova2, Gm9776, Cdc123, Kntc1, Ifit1bl1, Ints10, Tmem106a, Ppil2, Gpr3, Slco5a1, Dmpk, Mmadhc, Olfm3, S100a16, Nfkbib, Tm7sf2,
Bcor, Tg, Ngp, Rplp2, Phf24, Zfp473, Scn5a, Spmip7, Nnat, Eif2b4, Dcaf6, Loxl4, Pcdhga12, Ptprf, Gpsm2, Spcs1, Itm2b, Zfp579, Amer3, Impdh2, Bcl2l1, Cdin1, Nanog, Slc33a1, 6820408C15Rik,
Rhobtb1, Mcm3, Neu1, Rasa2, Camk2b, Rims4, Nup210l, Ccdc74a, Slc39a10, Melk, Mtx1, Impa2, Irgq, Meis1, Dsg4, Nudt19, Nkx6-2, Trim42, Prr19, Erich5, Gnl2, Lamb3, Zfp708, Pura, Chst5,
Rusc1, Fmod, Rflna, Wnt11, Ugt2b35, Cntn6, Cnpy4, Cdk12, Bbof1, Rpl6, Lyset, Atp11a, Sall4, Rasgef1b, Mapre3, Osbpl10, U90926, Cd300c2, AA474408, Gsdmd, Nutf2, Cd28, Ppia, Mtus1, Abce1,
Serpini1, Degs2, Dusp3, Cmah, Dusp11, Pik3r2, Trim36, Borcs8, Appl2, Mynn, Prpf39, Cd22, Cfap100, Stat3, Fut1, Or11i1, Ddi2, Sfpq, Ost4, Kmt2b, Rpain, Adck5, Spatc1l, Fhl4, Gna11,
Kcnk1, Haghl, Noc2l, Cbarp, Col19a1, Slc1a5, Ttc39d, Mthfsd, Spink4, Krt83, Lasp1, Mapk8ip3, Bicd1, Zcchc10, Kmt5b, Slc37a1, H2bc21, Ahctf1, Pex10, Actr2, C2cd5, Muc1, Lmo2, Slc35f5, Coro7,
Gm28044, Bpifb4, Inpp5e, Clec18a, Yju2b, Znrf2, Chmp7, Stxbp5l, Nlrp14, Gm20479, Pard3, Ssmem1, Prdm10, Otud4, Rpn2, Gm21738, Lpar3, Pramel26, Slc25a17, Copb2, Pole, Nt5c2, Myo18a, Lrrc8c, Mkrn1,
Cdh13, Jakmip1, Foxn3, Nol10, Cpxm2, Scnn1g, Paf1, Tsc22d1, Nphs1, Dcaf10, Dcun1d4, Thbs4, Dnase1l3, Trpm5, Obscn, Srrm3, Zfp180, Ramp1, Hspbap1, E030030I06Rik, Psma8, Wnk2, Oprd1, Map3k12, Smurf1,
Nr3c2, Gm43518, Ccdc127, Herc3, Lmo4, Pwwp3a, Tmem38b, Cd86, Rnf25, Akt1, Rad51c, Ift172, Pbx4, Msi1, Iqsec1, Abcf3, P3h1, Ahnak2, Eif3l, Polr2b, Musk, Prkci, Caln1, Slc25a25, Capn10,
Pdrg1, Bptf, Irak2, Akirin1, Tmigd1, Lrrc26, Or10d4, Thumpd3, Emc8, Psme4, Ttll5, Lypd8, Fam110b, Cfap45, Kctd12, Gnas, Fgfr1, Rsph9, Etfrf1, Reep3, Zfp94, Gm10135, Pex1, Abcg2, Rac1,
Pxn, Gm2a, Zcchc3, Rpl35, Pfas, Rac3, Vcam1, B9d1, Ipo4, Endod1, Tuba8, Dctn6, Zfp868, Tspan9, Nrtn, Ripply3, Ren1, Snap23, Gng7, Ccser1, Copz2, Mcoln1, Stab1, Ahcyl2, Ubr4,
Mamdc4, Zfp664, Cnot3, Ccdc120, Dop1a, Plec, Akap10, Taf9, T, Dcun1d2, Rnf6, Rwdd4a, Nup210, Epb41l1, Prickle1, Slc25a24, Tbcb, Cop1, Xpo6, Btbd9, Ptpru, Plpp2, Msh3, Celf3, Zfp367,
Foxp1, Sardh, Lzts1, Cyrib, Dolpp1, Kif20b, Tango2, Gm9936, Tex9, Slc22a12, Npr1, Best3, Anapc10, Amz2, Grin1, Dld, Gfm2, Tbx10, Ccdc7b, Susd2, Ppic, Rexo1, Timmdc1, Prss33, Neurl4,
Plb1, Tcof1, Pcnx3, St8sia3, Impdh1, Otop1, Tk1, Hs6st1, Rsph6a, Zfp27, Tfdp2, Fermt1, Drc2, Rtn1, Ube2h, Mpg, Taok3, Pip4p1, Xbp1, Fbxo21, Adamts1, Rest, Proc, Casq2, Ccpg1,
Mpz, Mindy4, Rubcn, Tex12, Gm7276, Nutm2, Pstpip1, Tmem222, Zfp287, Tbc1d10b, Galnt1, Ewsr1, Rassf2, Slc12a8, Exoc8, Irf6, Tpm3, Sgk2, Mc1r, Cers5, Mfap1b, Gsn, Ntmt1, Apbb2, Lctl,
Tbp, Pcnx2, Nfatc2ip, Rptor, Hfm1, Atp8b2, Tmem79, Ccnc, Nr2f6, Slc25a21, Cntd1, Uso1, Wipf3, B4galnt4, Arhgap23, Ehbp1, Itgal, Syt11, Ap5z1, Plekhj1, Anks6, Sntg2, Gramd4, Eif5b, Nacad,
Psmd1, Ppp5c, N4bp2l1, Elavl2, 6430550D23Rik, Actr3b, Tpx2, L1cam, Pkig, Mrps28, Clvs1, Rps6ka6, Nrbp1, Guca2b, Or9e1, Helz, Mrps10, Col9a2, Garin1a, Map2k7, Hp1bp3, Tmem175, Pold3, Papola, Gjb1,
Phc2, Tyro3, Ifrd1, Kcnab2, Alox5ap, Timm13, Glipr1, Ube4b, Ptpn22, Atp5mf, Tcf20, Pprc1, Rhbdf2, Mocs2, Pagr1a, Sec16a, Eef1akmt4, Ms4a7, Grm1, Nsmf, Fip1l1, Tmem38a, Sertad4, Sacs, Inava,
Lamtor2, Snx21, Ggta1, Nfe2l3, Gm17535, Cd164l2, Hopx, Htr3b, 2310002L09Rik, Cyb5r3, Bbox1, Cbln2, Cdc40, Tcf3, Ighv1-13, Adamts13, Ccnt1, Tmem177, Spata6l, Or8b46, Epb41, Nudt9, Ano8, Nfib, Tom1l2,
Mt-Cyb, Lvrn, Cct3, Rai1, Hdc, Nup160, Syne2, Sec61a2, As3mt, Mfap5, Pofut1, Znrf4, Gcfc2, Coro2b, Efcc1, Exoc3l4, Agpat2, Cpne2, Gpr158, Ttn, Rogdi, Folr1, Cacna1a, Golm1, Qng1,
Sh2d3c, Rcc1, Sprtn, Dmrtc1a, Rxra, Rnf138, Slc28a1, Mfsd6, Prr23a2, Rap1gap, Fut10, Elmo2, Zfp811, Tpgs1, Slc6a8, Hpcal1, Zfp960, Galnt6, Aasdh, Rgs12, Sumo3, Shf, Slc17a8, Pvr, Cyp3a11,
Sf3b1, Ptk2b, Klrg1, Or51d1, Dpp8, Alg6, Sfxn3, Nbr1, Btf3, Ankfy1, Mtss2, Dgki, Ube2d1, Atf6, Arpc3, Chd5, Gm10719, Letmd1, Psat1, Nr1d2, Slc17a9, Rxylt1, Zfpm1, Setd2, Cyth1,
Myom2, Stmn3, Sult1d1, Aldh16a1, Ctdsp2, Or4d10c, Ltc4s, Satb2, Itgae, Mtnd1, Cdc26, Pcbp4, Itih1, Ggact, Retsat, Pou2f1, Ndrg4, Cpa2, Ptpn2, Slc50a1, Helz2, Atp1b2, Abhd16a, Chmp3, Luc7l,
Tmod4, Mgat1, Hoxb2, Sec23a, Cic, Tmco5a, Prss57, Rbfox3, Hhipl2, Pla2g4b, Plbd1, Dnajb5, Arf4, Abcf1, Msantd3, Midn, Gm11168, Zfp280c, Eif2b3, Prox1, Fnip1, Syt14, Acad11, Kdm4a, Tmem106c,
Hmgxb4, Nol6, Adam18, Trim47, Cnot6l, Tgif2, Mrpl44, Plcd4, Zfp488, Crb3, Slc25a19, Noa1, Rad54l, Atrn, Or13a20, Kctd10, Sipa1l3, Crcp, Parg, Zfp324, Rbfa, Poc1a, Itgb6, Ipmk, Rfc2,
Acot7, Nfkbia, Zfp677, Rab17, Fndc8, Hnrnpa0, Scgn, Sh3rf2, Ciita, Homer3, Tshz2, Hif3a, Gm10801, Mettl8, Gata3un, Tcp1, Usb1, Utp6, Fdxacb1, Exosc5, Tmem128, Frmpd3, Cyp2w1, Gas2l1, Dr1,
Lyzl6, Nfkb1, Nt5c3, Gdf9, Slc6a9, Ptpn12, Tns1, Hipk4, St13, Guca1a, Or5b96, Rgl1, Add1, Fyn, Cblc, Agl, Dzip3, Recql4, Timm8a1, Rragc, Piezo2, Ptpn23, Lyrm9, Hdac4, F13b,
Kdf1, Rd3, Cfap74, Hebp2, Pou2f2, Ttc27, Atxn2, Tomm5, Aldh3b1, Gyg1, Rp1, Rbks, Lmo7, Cox6b2, Utrn, Anapc4, Rem1, Hps5, Gm17304, Stk17b, Gid8, Asphd1, Cd209d, Chml, Fblim1,
Ctxn3, Eln, Sp100, Atxn7l3, Pcca, Cabp1, Rab3gap1, Dnaja3, Slc35f2, Wnk1, Prkd2, Spag4, Adad1, Gm5475, Fbxo28, Smg7, Slco1a8, Ccdc117, Psg17, Camta2, Psd2, Ggt1, Ccnl1, Chrna4, Pld2,
Tmprss3, Ado, Washc1, Rnf11, Macf1, Esrrb, Heatr6, Sgk1, Psmd6, Morc3, Rtkn, Tmem274, Rbm48, Pidd1, Pdyn, Pde11a, Tmem91, Rgs9, Cpne9, Pla2g4c, Togaram2, Taar7b, Rnf145, Ptcra, Cttnbp2,
Hyls1, Llgl2, Commd4, Scnm1, Nat8, Foxa1, Bltp1, Brca1, Ism2, Ramp2, Entr1, Tex10, Snhg11, Crnkl1, Nif3l1, Nrg4, Usp49, Sphk1, Nfkb2, Rnf157, Lcorl, Kif1a, Nprl3, Mbd5, Rab3d,
Nit1, Arid1a, Brd4, Tm7sf3, Atg9a, Atf6b, Nde1, Efhc1, Ctnnal1, Ilf2, Adm, Rapgef4, Sumf1, Hbs1l, Nfatc3, Pclo, Cyp4f13, Zfp607b, Mrps18c, Ppp1cc, 9230112D13Rik, Lalba, Mcm10, Mapt, Hif1an,
Dync1h1, Ergic2, Kmt5a, Iffo1, Sema6c, Eci2, Gprc5c, Nsun2, Whamm, Usp11, Depdc1b, Lypd6b, Slc10a4-ps, Slc24a2, Nt5e, Camkv, Rhbdd3, Mboat2, Stk36, Npc2, Tmem131, Rbm5, Dido1, Cnbp, Esm1,
Scyl3, Ndufb5, Trgv6, Bnc2, Ccl4, Arb2a, Prkd3, Sco1, Anxa2, Psmb7, Aars1, Ube2e1, Mtnd2, Tbc1d14, Cdan1, Grk3, Fam3c, Dynll1, Ttbk2, Exoc2, Adi1, Rabif, Vkorc1l1, Ankrd46, Lamb1,
Taf4, Slc25a4, Gramd2a, Helq, Dab2ip, Gpr137, Mogs, Slc1a1, Dhx40, Plagl1, Pcid2, Arhgef38, Wnt7b, Fbxw5, Dnai7, Bend5, Azi2, Raver2, Pcdhga9, Lrmda, Inka1, Arhgef10l, Ube2f, Inpp1, Chtop,
Armcx1, Ccdc73, Ubap2l, Cntrob, Spring1, Dmac1, Eng, Rere, Klf15, Nr1h3, Bicdl1, Brinp3, Kmt5c, Trim37, Thra, Nme8, Tlk2, Fbxo25, Dab1, Trp53rkb, Nup153, Fhod1, Slc25a35, Cbr2, Usp10,
Acaca, Gtf2h4, Anapc11, Trim41, Irx2, Efcab3, Ankrd17, Ankzf1, Pias4, Mms19, Banf1, Tln1, Vav2, Tbc1d31, Trmt1, Pdcl3, Maskbp3, Tvp23a, Cnot11, Acoxl, Ccdc78, Plpp5, Cdc27, Zbtb8os, Zfp597,
Cybc1, Pnn, Psph, Smc5, Rabgap1l, Kdelr1, Srsf9, Sigmar1, Aif1l, Phip, H4c1, Sema4a, Ppox, Depp1, Srsf7, Gm10715, Tmprss2, Fer1l5, Slc30a3, Rbm8a, Ggnbp2, Exog, Padi2, Gm128, Cracr2b,
Mpo, Utp4, Ttyh3, Tanc2, Sema3b, Axin1, Cep95, Dst, Eri3, Polr2i, Preb, Focad, Rmdn3, Tmem44, Ncan, Spsb4, Sirt1, Csnk1d, Glce, Ptger1, Dclk1, Zfp236, Peg10, Fkbp9, Gabrg1,
Otub1, Rusc2, Ncoa2, Tnip1, Prkab1, Myo1c, Eif4g2, Pde4a, Mrgpra6, Rps27l, P2rx7, Pkn2, Aig1, Oasl1, Slc47a1, Sugct, Htr2b, Uspl1, Crx, Gbf1, Eif4h, Grm4, Igf2r, Ncoa7, Sp140l2,
H3c2, Pou5f1, Il34, Lztr1, Ca13, Ppp2r5a, Cnpy2, Zkscan6, Cldn14, Dlgap2, Tbl1xr1, Fbxo27, Tatdn3, Qars1, Lrrc8a, Fstl1, Pagr1b, Usp4, Spata3, Ift52, Grb14, Slc4a3, Tmem201, Tnfsf13, Krt222,
Saa4, Psip1, Klf7, Vps53, Fermt2, Rnf220, Or3a1b, Mlkl, Hjurp, Apod, Imp4, Fkrp, Fbf1, Tnfrsf18, Cox20, Stx4a, Lins1, Cmtm7, Psmf1, Tekt2, Nudt21, Med9, Usp46, Dlx1, Sema4g,
Pramel12, Prss45, Mtg2, Bambi, Smdt1, Gm21411, Pm20d1, Gabrq, Tal1, Cel, Zfand2a, Clec12b, Spg7, Mink1, Man2a2, Prss3b, Saysd1, Btbd16, Dmkn, Hgfac, Klf13, Mrps15, Cad, Or1ad1, Safb,
Slamf6, Arl2bp, Tenm3, Myom3, Dusp12, Prl7a2, Cacna2d2, Myl4, Eno3, Coq2, Itm2c, Rev1, Abhd3, Pdzd7, Amacr, Lipn, Ninl, Spdye4b, Slc41a2, Macrod2, Tbc1d10a, Gak, Sart3, Ubac1, Nckap5,
Klf11, Mrpl43, Tchp, Cacna1h, Sec22c, Dlx2, Spmip2, Fdxr, BC051142, Acsl6, Ctsd, Lgalsl, Scaf11, Pate2, Tcta, Tmem267, Zwilch, Abo, Slain1, S1pr4, Agtrap, Eml4, Speg, Gm37988, Eif1ad,
Cers6, Zfp46, Hmgn1, Fer1l6, Clnk, Drc11, Or56b34, Cald1, Inha, Gtpbp10, A630095N17Rik, Tef, Fastkd3, Mypn, Thsd7b, Rrp1b, Ints3, Slc52a3, Med21, Septin9, Nckipsd, Mpp4, Tmem161a, Clec10a, Ncln,
Poldip2, Irx6, Fbxl17, Tmc6, Gzmk, Trak2, Ighv2-3, Ldb1, Bola1, Ncdn, Krt19, Podxl2, Cimap1b, Znfx1, Paqr6, Cmc2, Zfp143, Zfp988, Cpt2, Cdkal1, Pum2, Fez1, Ifne, Frem2, Dis3l2,
Tsg101, Arhgdib, Snx1, Capn7, Fbrs, Zranb3, Acvr1, Gtpbp2, Arel1, Synj2, Tbc1d1, Med27, Rps21, Barx1, Tanc1, Psme3, Adcy9, Aco1, Scamp3, Cxcl10, Zdhhc7, Dnal4, Rbpjl, Adh6a, Cspg5,
Dnaaf19, Acot5, Celf1, Dnajb4, Wdr37, Btnl10, Myh9, Mfap1a, Entrep2, Cutc, Gcn1, Samd10, Npr2, Hmg20b, 2610042L04Rik, Echdc3, Hoxc4, Brd2, Stam, Ccdc170, Aqp6, Sv2c, Slco1a7, Lhx2, Rps8,
Pglyrp4, Mroh4, Wdr76, Fbxo22, Gpsm1, Pdcd10, Pttg1ip2, Kat6b, Ube2k, Rbbp4, Yipf4, Zfp318, Cpsf4l, Commd1, Rfc4, Ralgps2, Tdrd6, Slc6a17, Gcsam, Fgf8, Ssc5d, S100a1, Sik1, Zpr1, 1700001O22Rik,
Wasf1, Vmn1r35, Syce1, Septin3, Cryzl2, Supt7l, Ccdc59, Fzd1, Adk, Aacs, Sptlc2, Top3b, Nrip3, Kcnj1, Rbm15b, Scn1a, Slc22a4, Bad, Krt32, Niban3, Rap1gap2, H2-M9, BC106179, Lsp1, Vsir,
Wdr4, Myo1g, Rpl18a, Taf5, Fxyd5, Senp3, Gm10717, Pdpk1, Coq5, Rrm2b, Kif24, Crxos, Tab2, Wdsub1, Kcnk2, Nol11, Eomes, B4galt4, Id3, Prl3c1, Pfkfb2, Chil4, Cox18, Stat5a, Mphosph8,
Gosr2, Snx10, Tspoap1, Bsx, Grb10, M6pr, Prl2c3, Cc2d1a, Slc36a1, Sfi1, Pstk, Uevld, Top2b, Sema5b, Rpl4, Fgd5, Pnkp, Msi2, Wipf2, Pds5a, Sp2, Hal, Mapk10, Nabp2, Nck2,
Nsun4, Nr2c2, Dot1l, Mindy1, Magi1, Snhg16, Trbv12-1, Vma22, Themis3, Eef2k, Tmem270, Cep76, Pld1, Fyttd1, Stmn1, Prr13, Rad52, Fbxo48, Clec2h, Tmed6, Glt8d2, Zfp239, Kif20a, Vasp, Pax6,
Tax1bp1, Tmc8, Dnai4, Ap2a2, Ss18l2, Dcph1, Sypl2, Arrb1, Pik3r1, Ttll11, Csrp1, Sez6, Hmga1, Npvf, Klhdc2, Tmed9, Canx, Nup54, Tdh, Lrp1, Wscd1, Eif4a1, Or3a4, Psmd4, Podn,
Bcl7a, Septin1, Astn1, Ifi27l2a, Mplkip, Snx27, Clec12a, Lpcat1, Phf14, Lhfpl5, Nono, Isl2, Gm5148, Lrp1b, Wdr31, Sidt2, Pla2g4f, Ercc5, Pask, Rps23rg1, Shisa7, Tas2r143, Vdr, Trabd, Mast1,
Garin4, Ank1, Gmcl1, Pde8b, Csnk1g2, Fam241b, Gls2, Six4, Ints13, Dcaf12, Gm20481, Ago3, Fabp3, Or51l1, Abca8a, Nrcam, Gemin5, Cygb, Rras, Pcdh15, Mrpl13, Abcc3, Klhdc4, Il19, Mier1,
Fryl, Hspe1, Habp4, Rims3, Cdhr18, Ccin, Slco3a1, Rufy2, Fam135a, Tpsb2, Tmem117, Nup88, Smarcd1, Slc19a2, Ipo8, Ms4a15, Smg5, Pnma5, Camta1, Fkbp8, Svs6, Ei24, Zfp346, Mecr, Hipk2,
Vasn, Kalrn, Apobec3, Rnf130, Rhd, N4bp1, Ttyh1, Mtbp, Atp11b, Gm10720, Clk4, Myom1, Fbxw4, Chek1, Ighv2-5, Vps35l, Chst12, Trpc4, Msh2, Cept1, Zdhhc25, Bpnt1, Gm21954, Naaa, Ddx39a,
Or4d2, Pofut4, Dux, Glul, Lrrc14, Cc2d1b, Mtmr14, Abca6, Babam2, Pex6, Bcs1l, Sv2a, Tmem243, Slc2a13, Galnt2, Nkd1, Bpifb1, Izumo1, Enkd1, Smyd3, Hoxa9, Ulk1, Scd3, Spmip6, Ebi3,
Pes1, Nectin3, Oxr1, Tsc1, Cul4a, Slu7, Irf8, Slc4a2, Dlg1, Cul5, Grhl2, Slc35e4, Gm20721, Cope, Scgb1c1, Spmip8, Smc3, Kansl1, Sapcd2, Crat, Pink1, Rab5c, Dennd1b, Dhrs7c, Nup214,
Ercc1, Hip1, Ptch1, Crh, Svopl, Slc46a2, Usp3, Irgm1, Actr1b, Racgap1, Tor3a, Cog3, Cfap44, Kat5, Bnipl, Pth2, Ung, Rad9b, Tia1, Srm, Prom1, Naca, Kctd5, Aspscr1, Mtnd5,
Limk2, Cacna1c, Zdhhc21, Kansl3, Limch1, Ralgapb, Rars1, Prss36, Lims1, Prdx1, Rab3a, Tenm4, Esrp1, Prex1, Igf2bp2, Smg6, Gls, Mpped1, Cd27, Selplg, Clcc1, Pear1, Rundc3a, Kdm6b, Snrnp40,
Ric1, Pebp1, Kxd1, Psmb4, Slmap, Fbxw9, Cadm4, Ubqln4, Hmcn2, Scamp1, Rabep2, Arid3b, Arhgef1, Adam23, Alox5, Dbn1, Tldc2, Vwa3b, Whrn, Gad1, Tpt1, Krtap9-1, Osbpl1a, Slc22a8, Slc49a4,
Phactr1, Adamtsl5, Zap70, Cdk11b, Tfip11, Nrm, Cit, Vps45, Asb17, Itga2b, Iqcf5, Vrk3, Lcn2, Fbxo46, Pigk, Popdc3, Rgs10, Sh3pxd2a, Gnpnat1, Marchf7, Nol4, Ros1, Ppp1r12b, Defb5, Pigf,
Myh3, Cp, Tpd52l2, Gm17175, Eftud2, Zfp953, Otud3, Cox4i1, Meiosin, Brwd1, Enah, Map3k6, Sfswap, Ifitm5, Acyp1, Pla2g6, Hint2, Sar1b, Gpr153, Grb7, Lypla2, Spata31e2, Srebf1, Gorasp2, Scai,
Nfasc, Asns, Phka2, Dennd3, Atxn7, Ppp1r14b, Tmprss13, Lrif1, Spon2, Chga, Snapc4, Tmed8
